# PMC4391502-elife04525s003.xlsx-N-9 UP-regulated genes-GENE SYMBOL

Organism: Homo sapiens
Source: Enrichr library Rummagene signatures
Set type: gene sets mined from supplementary tables of open-access papers
Resource: https://rummagene.com/

Labelled up (63):
- ACAT2 (acetyl-CoA acetyltransferase 2)
- ADORA2B (adenosine A2b receptor)
- AKR1B10 (aldo-keto reductase family 1 member B10)
- AKR1B15 (aldo-keto reductase family 1 member B15)
- ASS1 (argininosuccinate synthase 1)
- ATOSB (atos homolog B)
- CDC45 (cell division cycle 45)
- CEACAM1 (CEA cell adhesion molecule 1)
- CEACAM5 (CEA cell adhesion molecule 5)
- CEACAM6 (CEA cell adhesion molecule 6)
- CEACAM7 (CEA cell adhesion molecule 7)
- CEP55 (centrosomal protein 55)
- CYP51A1 (cytochrome P450 family 51 subfamily A member 1)
- DHCR24 (24-dehydrocholesterol reductase)
- DHCR7 (7-dehydrocholesterol reductase)
- DHRS9 (dehydrogenase/reductase 9)
- DUSP6 (dual specificity phosphatase 6)
- ELOVL6 (ELOVL fatty acid elongase 6)
- FASN (fatty acid synthase)
- FGFBP1 (fibroblast growth factor binding protein 1)
- GDPD3 (glycerophosphodiester phosphodiesterase domain containing 3)
- HMGCS1 (3-hydroxy-3-methylglutaryl-CoA synthase 1)
- HYAL1 (hyaluronidase 1)
- IL1RN (interleukin 1 receptor antagonist)
- INSIG1 (insulin induced gene 1)
- KDELR3 (KDEL endoplasmic reticulum protein retention receptor 3)
- KLK12 (kallikrein related peptidase 12)
- KRT20 (keratin 20)
- LAMA3 (laminin subunit alpha 3)
- LDLR (low density lipoprotein receptor)
- LGALS3 (galectin 3)
- LIPG (lipase G, endothelial type)
- LSS (lanosterol synthase)
- MMP10 (matrix metallopeptidase 10)
- MMP3 (matrix metallopeptidase 3)
- MSMO1 (methylsterol monooxygenase 1)
- MUC1 (mucin 1, cell surface associated)
- OASL (2'-5'-oligoadenylate synthetase like)
- OLFM4 (olfactomedin 4)
- P3H2 (prolyl 3-hydroxylase 2)
- PHLDA2 (pleckstrin homology like domain family A member 2)
- PLAUR (plasminogen activator, urokinase receptor)
- PLCXD1 (phosphatidylinositol specific phospholipase C X domain containing 1)
- PSG1 (pregnancy specific beta-1-glycoprotein 1)
- PSG3 (pregnancy specific beta-1-glycoprotein 3)
- PSG4 (pregnancy specific beta-1-glycoprotein 4)
- PSG6 (pregnancy specific beta-1-glycoprotein 6)
- PSG7 (pregnancy specific beta-1-glycoprotein 7)
- PSG8 (pregnancy specific beta-1-glycoprotein 8)
- PSG9 (pregnancy specific beta-1-glycoprotein 9)
- REG1A (regenerating family member 1 alpha)
- REG1B (regenerating family member 1 beta)
- REG4 (regenerating family member 4)
- S100A16 (S100 calcium binding protein A16)
- SCD (stearoyl-CoA desaturase)
- SERPINB5 (serpin family B member 5)
- SPINK4 (serine peptidase inhibitor Kazal type 4)
- SPINK5 (serine peptidase inhibitor Kazal type 5)
- SQLE (squalene epoxidase)
- TFF1 (trefoil factor 1)
- TFF2 (trefoil factor 2)
- TRIM15 (tripartite motif containing 15)
- UPP1 (uridine phosphorylase 1)

Study: PMC4391502
